Organism: Homo sapiens
Source: miEAA, miRWalk GO mature

microRNAs (8):
- hsa-miR-1228-3p
- hsa-miR-124-3p
- hsa-miR-192-5p
- hsa-miR-197-3p
- hsa-miR-204-5p
- hsa-miR-215-5p
- hsa-miR-26b-5p
- hsa-miR-375-3p

microRNA set: GO0004908 interleukin 1 receptor activity
